Organism: Homo sapiens
Source: CellMarker 2.0
Tissue: Lung
Condition: Lung Adenocarcinoma

Marker genes (5):
- LUM (lumican): experiment (PMID 34663877)
- ACTA2 (actin alpha 2, smooth muscle): experiment (PMID 34663877)
- PDGFRB (platelet derived growth factor receptor beta): experiment (PMID 34663877)
- PDGFRA (platelet derived growth factor receptor alpha): experiment (PMID 34663877)
- MYLK (myosin light chain kinase): experiment (PMID 34663877)

Cell type: Myofibroblast, Lung, Lung Adenocarcinoma
Cell Ontology: CL:0000186
Papers: Single-cell RNA sequencing reveals distinct tumor microenvironmental patterns in lung adenocarcinoma. Oncogene 2021 (PMID 34663877)
